Organism: Homo sapiens
Source: Harmonizome dataset DISEASES Text-mining Gene-Disease Association Evidence Scores
Set type: disease
Association: gene-disease associations from automated text-mining of biomedical literature
Measurement: association by text-mining

Genes (17):
CLEC2A, DAND5, KRT15, KRT20, PHLDA1, PIP, KRT7, PTGER4, FOXO4, FUT4, WDFY2, CD34, AGO2, NGFR, NES, TP53, PDPN

Set: malignant syringoma
